Gene set: hsa-miR-889
Species: Homo sapiens
Database: Harmonizome dataset TargetScan Predicted Nonconserved microRNA Targets
Description: microRNA 889. microRNAs (miRNAs) are short (20-24 nt) non-coding RNAs that are involved in post-transcriptional regulation of gene expression in multicellular organisms by affecting both the stability and translation of mRNAs. miRNAs are transcribed by RNA polymerase II as part of capped and polyadenylated primary transcripts (pri-miRNAs) that can be either protein-coding or non-coding. The primary transcript is cleaved by the Drosha ribonuclease III enzyme to produce an approximately 70-nt stem-loop precursor miRNA (pre-miRNA), which is further cleaved by the cytoplasmic Dicer ribonuclease to generate the mature miRNA and antisense miRNA star (miRNA*) products. The mature miRNA is incorporated into a RNA-induced silencing complex (RISC), which recognizes target mRNAs through imperfect base pairing with the miRNA and most commonly results in translational inhibition or destabilization of the target mRNA. The RefSeq represents the predicted microRNA stem-loop. [provided by RefSeq, Sep 2009] (NCBI Entrez Gene Database, 100126345)
Link: http://www.targetscan.org/cgi-bin/targetscan/vert_70/targetscan.cgi?mirg=hsa-miR-889
Set type: microRNA
Association: target gene-microRNA associations predicted using nonconserved miRNA seed sequences
Measurement: association by computational motif search

Genes (555):
FN1, ZNF706, IGSF1, SLC14A1, LOC554223, MAPKAP1, BCHE, CEP55, SMS, USP33, SLC66A1LP, ZNF490, SLC7A3, ZIC4, S100A2, RAD54B, TNFSF4, DCAF13, ECHDC1, RASGRP3, PDE4D, HELZ2, FUNDC1, EXOC8, TMCO1,
TCEAL9, CFHR3, ZFR, FCRLB, TAB1, GALNT3, ARL13B, GADD45A, A1CF, SAMD3, CHPT1, FSHB, ALKAL1, UNC80, PGAP6, RARB, IAH1, MAL2, NETO1, COBLL1, TRMO, ICE2, KLHDC1, TDG, SMAD6,
WTAP, HSPH1, PLSCR1, RHCE, SYNE1, PHF20L1, TMPRSS3, ADO, ANAPC7, TAF9, TRDN, DAZ2, DAZ1, MYF5, EIF5A2, WDR20, TMBIM6, DAZ4, SLC35A5, ALG13, PCK2, NAP1L1, REEP5, DMC1, LOC154872,
LCA5, TCEA1, ZNF20, EREG, LRCH3, DAZ3, PCDH15, MOAP1, SULT1E1, MIER3, MAP2K1, HECA, SLC4A8, TM4SF18, ASB7, WNK3, ZBTB5, BCL2L15, LSM3, PRMT3, FKBP9, NTS, HAUS4, GDAP2, TAOK1,
TMPRSS11A, MRI1, CNGB3, SETD9, C9orf72, ASB5, USP48, IL12B, TRABD2B, CD1C, ZDHHC17, DNAJC25, WDR44, CENPC, MITF, PNRC2, NHLRC2, PON1, PLGRKT, DPY19L1, SSX3, RFXAP, RNF14, FOXD4L1, ZNF398,
PCMTD2, ANKRA2, EFHB, KLF8, TEDC2, FOXD4, NOA1, KIF20A, CCDC50, RBIS, FOXR2, PDZD2, HEXB, CATSPERT, CRAT, TMED10, TPR, G6PC2, ERI2, PTER, SCPEP1, IPO8, MBL2, LIMS3, YEATS4,
MS4A4A, ZBTB18, ABCC9, GARIN5A, SLC16A14, CLPX, ARL6IP6, SLC16A7, BTNL9, SYT10, KCNA3, HOXD1, FCRL2, PLCL1, ZNF624, CHUK, NAALADL2, MNDA, C7orf33, LHX8, KLF1, RINT1, LIMS4, SLC36A4, REC114,
YPEL5, HTR1F, PCMT1, CDH19, TCAIM, CLDN8, SHOC2, PPP1R2, NDUFS1, QRSL1, PHTF2, KRTAP4-6, HOOK1, SMARCAD1, KANSL1L, TMEM260, ARHGAP42, ATP5MG, MAGI3, C1D, BNIP3, DZIP1L, ELAPOR2, HYAL4, UBQLN2,
YAP1, YIPF4, SLC39A6, GNPAT, ATP2B3, NARS2, RPS6KA6, NLRC3, CEP126, MIPOL1, MOCS2, TFF1, FBXO30, ACBD7, YLPM1, ZNF90, GYG1, PPP4R4, MELK, CCDC80, C11orf87, CDC50A, QKI, FAM221A, N4BP2,
MERTK, COMMD8, TTC3, ARAP2, RNF139, RIPPLY3, ADIPOQ, DEMA1, LYPLA1, CDCA7, DST, VDAC2, FOXD4L6, LACTB2, DTHD1, BOD1L1, ZBTB1, PDXDC1, KLHL2, MCTS1, ABHD5, MTMR10, SLF1, SSPN, POLE2,
FOXD4L3, PLAAT1, C2CD3, MTMR7, NPAT, RB1, PLPP3, BORCS7, NEXN, NFE2L3, UQCRQ, TRUB1, JADE3, MRPL30, OMA1, KNL1, MPLKIP, ARHGAP12, ENTHD1, VSNL1, TENT5A, BEND2, MKX, CHAC2, PYROXD1,
GCNT1, SH3BGRL, MARCHF1, FOCAD, PHF6, TMEM87B, VPS13A, NARS1, SESN1, SLAMF1, SLC16A6, TFG, UTP15, EPM2AIP1, GPR22, CXCL5, NKAIN3, GNB5, MTCP1, SERPINB9, SKA2, TXNDC16, CETN2, SPG21, NEK3,
FAM8A1, EIF4E, CERS3, PCDHB6, HS3ST2, ABI1, MED6, SRSF12, NSG1, MLF1, ZNF280D, TMEM68, AHI1, PKHD1, AFG2A, ADAM9, TIMM22, MRPS31, WBP4, TXNRD1, UBE2E1, KLRG1, GHSR, TTC8, OSTF1,
EPRS1, ERCC6L2, LDAH, VEZT, UBR7, BICD2, RLN2, USP6NL, P2RY1, PLEKHA3, RNF180, ATP13A4, CASP8, BCDIN3D, SUZ12, THAP5, NETO2, RC3H2, NBPF11, SLC12A2, F5, LRRC58, NCKAP1, GLRA4, SLC28A3,
HYCC2, RIOX1, CER1, OGT, IL21R, SELENOT, SPACA1, MYLK, DHX35, ADORA3, SNX16, NEK4, ABCD2, B3GALT2, RAPGEF6, CT45A5, PLEKHB2, LDLRAD3, KLK7, ADGB, DIRAS2, YKT6, PPM1A, ARSK, IL18R1,
ARID5B, RRP15, TMEM168, PRRC1, MIGA1, ATG4C, SDHAF3, NKD1, BTNL8, RNF146, NCAM2, CARINH, PCDHB16, TMEM200A, ARMC1, OLR1, ODF2L, ZXDC, CNOT7, AHNAK, CRACR2A, SZT2, RASSF6, PPFIA2, PDZRN3,
IPCEF1, EPG5, TRMT13, ANKRD26, COPS2, NPNT, RNF212, PPIC, TDRD3, PTGER4, FBXO22, FLRT3, TMBIM4, PRKAA2, AKAIN1, GNRHR, LARP4, SLC26A2, NANOG, CAMSAP2, CUL2, NDFIP2, ZNF441, IL20RA, ANKRD50,
VAV3, RPS6KC1, CDKL2, ABCB10, SLC25A32, SCD, SEZ6L, OPA1, CNKSR2, CEP43, SLC71A1, LAMTOR5, CLXN, FBXL20, L1TD1, KCNV1, DLGAP1, SMAD2, NSUN7, EPB41L4B, HMGCLL1, GMNC, TMEM14EP, TMEM245, SEPTIN14,
SOX14, VTA1, ZNF568, LEP, ZNF160, NMUR2, ZBTB33, POLI, HADHA, ZNF793, C17orf78, ADGRV1, GTF2A2, SLC16A10, LGALS8, TCHH, TMEM267, FOXC1, PM20D2, SRPK1, GYS2, RDH11, MEF2A, EEA1, DPP8,
RPAIN, LY75-CD302, NUDT15, NUDT12, SELL, C4orf46, CCDC88A, TTC7A, ZNF507, ZDHHC2, DYNLT5, ARHGEF38, RHOU, SLAMF8, MRGPRX3, NUMB, SPIDR, NEK7, HSF5, EIF4ENIF1, DCDC1, SSX7, CD302, CLMP, ZRANB1,
RBM12B, FAM149A, POF1B, SRPRA, MUM1, ZNF655, TBC1D12, FAM13A, CLDN12, AKAP5, KIF5B, ZNF652, CCSER1, HOXB7, HBS1L, HPS3, ZMYM5, MPC2, ZBED10P, ETAA1, GABRA1, SLCO4C1, CDKN2B, TPD52L3, USP18,
CYP4F3, KCNS2, FBXL4, SNAI1, SLC11A2, MAN2A2, TRAF6, LYLDT1, PLEKHA1, TTBK2, SLFN12, ICE1, TMCO6, C18orf54, FGF2, SRP9, ZNF274, PTPN21, SAMD9, SYT14, GNG12, LRRTM2, PCDH10, TUSC3, PROSER1,
OSM, HMG20A, ZNF540, EMCN, SSX5
